# BORCS8-MEF2B (BORCS8-MEF2B readthrough)

Organism: Homo sapiens
Source: ChEA3 tissue library, upper GI
Content: genes co-expressed with the factor in samples of this tissue

Co-expressed genes (300):
TAF7L, CTB-47B11.1, RPL30P5, OR10A5, CYCSP52, VPS26BP1, RP11-3B12.4, HMGB1P9, SP5, RPL39P28, ZNF878, CORIN, TAF13, LRRC73, SFRP2, RP11-347J14.4, KIAA1755, NACAP8, RUNX1, RPL21P4, TRIM68, ANAPC1P1, AVEN, KCTD8, ZIC1,
RPL5P28, BCL2L2, KCNE5, CYP2J2, PARP9, PTPN9, AC008155.1, GPIHBP1, RBM46, AC005363.9, EGFL6, CCER2, RAP1B, RP11-445P17.5, TST, POM121L1P, OVCH2, B3GALNT1P1, ABCD2, ZNF684, RP11-307N16.6, PRRT3, ZC3H7A, SLC7A3, GIPC3,
PRRG1, PDP1, GSTZ1, TFR2, ATAD1, RP11-435F13.2, CH507-9B2.1, MYPOP, KRT8P36, SH3KBP1, NUDT16L2P, RNF183, SLC19A1, RP11-570P14.1, RP11-288H12.3, MATN4, TEX13C, SNHG33, RP11-134F2.7, ATPAF2, GNG10, CD200R1L, RP11-296O14.1, RP11-558O12.1, NTRK3,
SWAP70, CTC-448F2.3, OR6C4, CTD-2315A10.2, RP11-93H12.3, AC245015.1, GAPDHP39, CEP57L1P1, SPRED2, F2RL1, IGF2, RP11-440K22.1, RP11-678D18.1, GALK1, RP11-451O13.1, AZIN2, RPL21P109, ATF7IP2, RP13-75G22.1, RP11-432F4.2, CBARP, LDLRAD3, ZNF34, SLC22A10, PARK7,
TEKT5, MTERF4, AKT1, CT55, NTSR1, ZBED3, RFC5, PCDHB11, CCDC102A, ZNF701, CTC-260E6.2, TSLIG2, WNT11, AD000091.3, AC105399.2, KCNMB4, DLG4, AC108039.1, RP11-83J16.1, KRT8P12, MTMR2, SPATA2L, HSBP1L1, ATF6B, ZNF510,
NGFR, TET2, RP11-446E24.4, PIGN, SPRY1, RBL2, ABHD14A-ACY1, GSTT1, PABPC3, ERI3, GLIS1, OR10R1P, GRB10, SLC17A5, TBX2, TXK, FZD7, RP11-1042B17.1, BABAM2, RPLP2P1, ZNF672, AC093107.7, RP11-15K19.2, RGS3, BAK1,
ZNF792, SLC2A6, ABHD15, TWIST1, C16orf95, PSG5, QRICH2, EPRS1, MIER2, LAMP5, DOK1, TMEM253, FAM180A, ZNF252P, DARS2, WASHC3, RPL3P6, PWP1, MRPS18A, POTEH, PLA2G10, NPTN, CYP3A7-CYP3A51P, TBC1D12, AC007560.1,
SEPTIN7P7, RP13-140E4.1, RNF217, MAPK15, TAF5L, RPSAP43, PCNA, GPRC5B, MUSTN1, LPCAT1, MAML1, R3HDM2P2, SLC31A1, CCDC144CP, ANKRD65, BGN, SULF1, ZCCHC18, TAF6, KCNK17, RP11-291L22.9, TARS1, CAPRIN1, LAMP2, PPRC1,
YBX1, MACO1, PPP2R1A, CRIP3, CCNB3P1, BCAN, PTPN2, RBFOX2, GART, MUCL1, PLA2G5, VMAC, KIF4A, SLC20A1, COMMD5, LOXL4, NUP98, SCCPDH, CDCA4, ZNF571, MAP7D1, RP1-292B18.1, LAMP1, DPP8, AXIN2,
NOL6, ZDHHC3, ROPN1, CHST14, PDGFD, FOXL1, MOCOS, MARCHF5, CDH13, PTBP1, KRABD5, CEACAM19, LAS1L, FOXRED2, NRXN3, NBPF3, RPL35AP26, RCE1, SEMA3F, HSF1, PTGS1, AC159540.14, HEY1, UBXN1, TRMU,
SART3, DARS1, COL4A5, COL18A1, ZNF503, SYPL1, DVL2, KHSRP, RERG, RP11-603J24.9, NUCB1, KAT2A, FAM78A, TOMM34, HACD3, POM121, DAXX, DOK5, WBP11, CHMP7, NAGK, RECQL5, EHHADH, SMG5, PFKM,
SULT1C4, PLP2, VPS18, XRN2, PTDSS2, SLC75A1, SOX10, SYTL1, DYRK1B, B3GLCT, ACMSD, LEPROT, TBC1D32, ADAMTS10, ADAM22, RABL2A, XRCC5, NPM1P25, ARHGAP45, RP11-552F3.12, DYDC1, TRIP12, LL22NC03-80A10.6, PPP3R1, PPP1R15B
